Organism: Canis lupus familiaris
Source: Gene Ontology annotations
Aspect: biological process
Evidence codes: IBA biological aspect of ancestor; IEA electronic annotation

Genes annotated directly (3):
- BMI1 (BMI1 proto-oncogene, polycomb ring finger): involved in, IEA
- IL1A (interleukin 1 alpha): involved in, IEA; IBA
- IL1B (interleukin 1 beta): involved in, IBA; IEA

GO term: positive regulation of immature T cell proliferation in thymus
Any process that activates or increases the frequency, rate or extent of immature T cell proliferation in the thymus.
Identifier: GO:0033092
Synonyms: positive regulation of thymic T cell proliferation; positive regulation of thymocyte cell proliferation; positive regulation of thymocyte proliferation
Parent terms: is a regulation of immature T cell proliferation in thymus; is a positive regulation of immature T cell proliferation
Regulates: positively regulates immature T cell proliferation in thymus
